Organism: Homo sapiens
Source: Enrichr library Orphanet Augmented 2021
Set type: genes associated with a disease
Resource: http://www.orphadata.org/

Genes (101):
NES ARHGAP39 TRABD2B EFNB3 FRAS1 COL4A5 CFAP77 VANGL2 DNALI1 GPRC5B NXN PKDCC SLC27A6 INHA GFY RND2 TUSC3 CCDC33 CCDC8 ASAP3 PRKAA2 PCGF2 FAM131C PABPC4L MAGI1
KCNJ12 OTX2 BCAM ART5 MAPK4 EPB41L1 FBN3 B9D1 ROR2 SMARCA1 COL25A1 NFATC4 HCN4 MPDZ PRSS44P PALM3 FGFR3 SMTNL2 WFDC2 FZD7 CFAP95 GYG2 TSPAN12 MMP15 FBLN1
PTPRU CIB2 MFAP2 LAPTM4B FOLR1 PRSS45P OBSL1 NYNRIN SMIM10L2B CKB DNAAF3 MID1 INPP5J GAL3ST3 KIRREL1 TENT5B CLCNKB SEMA3F PTH1R RBPMS2 PGAP4 AIF1L PRR35 MDK PLA2G3
ADCY6 FLNC TNNI3 NME5 TMEM98 PALM LINGO1 CIMAP3 COL4A6 TEAD3 TMEM178A CLCNKA RBFOX2 OGDHL CLDN6 SLC16A9 MAPK15 MEIS3 USP2 RCOR2 GLI2 COL2A1 UNC5B CPZ ACTC1
MTNR1A

Gene list: Classic Bartter syndrome ORPHA:93605
